Organism: Saccharomyces cerevisiae S288C
Source: Alliance of Genome Resources disease annotations
Evidence codes: IEA electronic annotation

Associated genes (1):
- MYO1 (myosin 1): implicated via orthology, IEA based on MYH2 (Hsa), Mhc (Dme)

Disease: congenital myopathy 6
A congenital myopathy that is characterized by childhood onset of congenital joint contractures, external ophthalmoplegia, and proximal muscle weakness, and that has material basis in heterozygous, compound heterozygous, or homozygous mutation in the gene encoding myosin heavy chain IIa ( (MYHC2A or MYH2) on chromosome 17p13.
Identifier: DOID:0080719
Synonyms: CMYO6; CMYP6; congenital myopathy 6 with ophthalmoplegia; hereditary inclusion body myopathy-joint contractures-ophthalmoplegia syndrome; IBM3; inclusion body myopathy 3
Parent terms: is a autosomal dominant disease; is a autosomal recessive disease; is a congenital myopathy; is a inclusion body myositis; is a ophthalmoplegia; is a Contracture
